Organism: Homo sapiens
Source: ChEA3 tissue library, pancreas
Content: genes co-expressed with the factor in samples of this tissue

Co-expressed genes (300):
RMP64 DHX35 EWSR1 PP2D1 ASB14 WFDC12 TSSK3 NAF1 RP11-548H18.2 SCAF4 ZNF507 PTBP2 MAP4K3 SEC61A2 ZNF746 EOGT ZC3H14 SAP130 PHKA1P1 KANSL2 RP11-392A14.9 MRPL35P2 CYB5D1 WBP11 EBLN2
C3orf49 ZNF700 CBLL1 KCNJ13 PSPC1 TAS2R15P EP300 CRY1 PLET1 MYSM1 KIAA0753 LANCL2 NPM1P26 CSNK2A2 TLK2 RBBP6 NAA25 LATS1 RP11-334A14.2 OLA1P1 POM121C TAC4 NIFKP8 RP11-329J18.4 CDK12
RPS6KB1 AC016894.1 TGFBRAP1 DNAJC19P5 PHB1P9 USP13 MFSD1P1 ATXN7 SLC22A4 RFX7 MASP2 MTCYBP3 ZNF134 NUTM2HP SPATA2 RP11-328C8.2 HDX SLC22A1 POM121 SFPQ RP1-102E24.6 ZNF530 EEF1B2P7 AREL1 HNRNPA3P9
RP3-425C14.6 NEK10 YLPM1 RP11-571F15.2 MTCO1P11 RP4-800M22.1 LHX4 RP11-927P21.12 GJB7 RP1-179N16.3 AOC2 OCLM AC008074.1 PSMD11 RP11-175P13.3 SENP1 USP30 MTND5P26 MTND2P2 RLF ELOCP19 KBTBD2 RP11-411G7.2 AC004893.10 YTHDF1
VEZF1 HIVEP1 U2AF1 ZNF639 AC012513.4 MTND4P10 MTND6P32 CDK5RAP1 RPL36AP33 PER2 ZNF655 FKBP6 RP11-834C11.7 HNRNPA1L2 RBMX ZNF251 AURKC RFKP1 RP11-82O19.2 OR2A7 AURKAP1 NPM1P30 KCTD9P5 CAMSAP2 CALM2P2
SMG1 MORF4L1P1 SETD6 C5orf22 RP11-289A15.1 RBM26 TTC13 AC004980.9 RP3-395C13.1 UBE2D3 RP11-359I18.1 NFAT5 LRRC37B ETV6 TEX10 MTND1P11 NCOA6 RP11-631M21.7 CRYZP1 PSMD6 MAMLD1 COX6CP13 TRIM33 NDUFB10P2 IDI2
HNRNPA1P15 RBM3 AIG1P1 IKZF4 AKAP8 NPY6RP VN1R1 RP3-406A7.5 MTND5P2 RP11-428P16.2 NPIPB6 RP11-814E24.3 KB-1907C4.2 CHD2 MTATP6P19 DDX18 RP11-950K24.2 TPM3P1 RP11-170L3.4 ZNF326 SRSF2 PABPC1P3 MIEF1 ASB15 ZNF571
RP11-713H12.2 FCF1P4 OTUD4 RP11-668G10.2 ZNF800 HMGN1P2 FAF2 MTCYBP32 ZNF433 PSMD10P1 PATL1 HNRNPA1P68 RP11-182I10.1 OVGP1 COX6B1P5 CCNK ZNF287 TP53BP2 PDC RP11-274B21.1 PHF21A MTND5P15 RNMT AC131056.6 RPL12P20
DFFBP1 RP1-37N7.6 DGKE DNAJC19P1 PSMD8P1 RP11-382D8.3 PROSER1 ERCC3 RP1-130L23.1 EIF4ENIF1 RIMKLBP1 MTRF1LP1 RP11-697E2.6 WAC YTHDC2 RP11-17P16.2 SAMD8 JMJD1C AOX2P RP5-1073F15.1 GPR135 ZSCAN12P1 YBX1P8 RP11-62C3.8 GPR75
RP11-537I16.2 MAPK1IP1L LYG1 RP11-573M3.3 AC002984.2 SIMC1 HSPA8P19 UBE2Q2P8 ARID2 RSL24D1P8 SLC10A5 ATP5PDP4 PLD6 NUTM2E CNTF UQCRFS1P3 ULK4P2 GS1-124K5.12 ZXDC RP11-397P13.7 NPM1P41 PAICSP1 KCNJ9 DCAF16 RP11-467H10.1
RP11-382A20.1 MTND4P32 MTERF1 MTHFD1P1 RP11-526D8.11 NUP153 RP1-37M3.8 RP11-174N3.4 SPRED2 DDI2 IQCN RP11-592P9.3 ZBTB24 RNF32 KMT2A OR7E162P XPO4 MTRF1L HNRNPA3P10 OPN1SW ITGB1BP2 MTATP6P17 H2AZP4 SMG7 PRPS1P2
MTND4P14 RP5-926E3.1 GID8 MDC1 NPM1P43 RP11-290L1.4 AADAT KPNA3 IFNW1 GGNBP2 MTCO3P17 WDR19 RP1-131F15.2 RP11-678L1.1 CAP2P1 PHAF1 BTBD18 NAA15 ZNF552 RP11-529H22.1 PCDHGA7 AP004289.2 RP11-775J23.2 SNRPCP4 ASS1P12

Transcription factor: ZNF207 (zinc finger protein 207)
